Organism: Homo sapiens
Source: Rat Genome Database disease ontology annotations
Evidence codes: IAGP association of genotype and phenotype

Genes annotated directly (1):
- IFIH1 (interferon induced with helicase C domain 1): IAGP from ClinVar; IAGP from OMIM; IAGP from ClinVar PMID:16199547; 5 more

Disease: Singleton-Merten Syndrome 1
Any singleton-Merten dysplasia in which the cause of the disease is a mutation in the IFIH1 gene. (MONDO)
Identifier: DOID:9003885
Synonyms: SGMRT1
Parent terms: is a Singleton Merten Syndrome
